Disease: distal myopathy
Species: Rattus norvegicus
Database: Rat Genome Database disease ontology annotations
Description: A muscular dystrophy that is characterized by predominant weakness and atrophy beginning in the feet and/or hands.
Identifier: DOID:11720
Synonyms: distal muscle weakness; distal muscular dystrophies; distal muscular dystrophy; distal myopathy, early-onset, autosomal dominant; distal myopathy, late hereditary; distal myopathy, Markesbery Griggs type
Parent terms: is a muscular dystrophy
Child terms with annotated genes: amyotrophic lateral sclerosis type 21 (1); distal myopathy 1 (2); Miyoshi muscular dystrophy (5); GNE myopathy (5); distal myopathy with rimmed vacuoles (2); tibial muscular dystrophy (1); distal myopathy with anterior tibial onset (1); myofibrillar myopathy 9 (1); distal myopathy 3 (1); distal myopathy 4 (3); distal myopathy Tateyama type (1); spinal muscular atrophy with progressive myoclonic epilepsy (1); Distal Myopathy 7 (1); Distal Myopathy 6 (1); Distal Myopathy 5 (1); Welander Distal Myopathy, Swedish Type (1)
Evidence codes: ISO sequence orthology; ISS sequence or structural similarity

Genes annotated directly (35):
- Adss1 (adenylosuccinate synthase 1): ISO from ClinVar PMID:25741868
- Lama2 (laminin subunit alpha 2): ISO from ClinVar PMID:28492532
- Myh7 (myosin heavy chain 7): ISO from CTD; ISO from ClinVar PMID:10024460; ISO from ClinVar PMID:10563488; 11 more
- Mme (membrane metallo-endopeptidase): ISO from ClinVar PMID:25741868
- Dnajb4 (DnaJ heat shock protein family (Hsp40) member B4): ISS from MouseDO
- Smn1 (survival of motor neuron 1, telomeric): ISO from ClinVar PMID:25741868
- Ypel3 (yippee-like 3): ISO from ClinVar PMID:25741868
- Trpv4 (transient receptor potential cation channel, subfamily V, member 4): ISO from ClinVar PMID:28492532
- Nudt2 (nudix hydrolase 2): ISO from ClinVar PMID:25741868
- Ap4m1 (adaptor related protein complex 4 subunit mu 1): ISO from ClinVar PMID:17576681
- Bicd2 (BICD cargo adaptor 2): ISO from ClinVar PMID:23664116
- Tnxb (tenascin XB): ISO from ClinVar PMID:25741868
- Col7a1 (collagen type VII alpha 1 chain): ISO from ClinVar PMID:12787275
- Pnkp (polynucleotide kinase 3'-phosphatase): ISO from ClinVar PMID:25741868
- Mfn2 (mitofusin 2): ISO from ClinVar PMID:10508514; ISO from ClinVar PMID:15064763; ISO from ClinVar PMID:15549395
- Gan (gigaxonin): ISO from ClinVar PMID:15897506
- Gjb1 (gap junction protein, beta 1): ISO from ClinVar PMID:12325071
- Des (desmin): ISO from ClinVar PMID:25741868
- Pmp22 (peripheral myelin protein 22): ISO from ClinVar PMID:25741868
- Nefl (neurofilament light chain): ISO from ClinVar PMID:12481988
- Ttn (titin): ISO from ClinVar; ISO from ClinVar PMID:10053013; ISO from CTD PMID:12145747; 4 more
- Sh3tc2 (SH3 domain and tetratricopeptide repeats 2): ISO from ClinVar PMID:18414213
- Gne (glucosamine (UDP-N-acetyl)-2-epimerase/N-acetylmannosamine kinase): ISO from ClinVar PMID:11528398
- Dysf (dysferlin): ISS from MouseDO
- Musk (muscle associated receptor tyrosine kinase): ISO from ClinVar
- Dync1h1 (dynein cytoplasmic 1 heavy chain 1): ISO from ClinVar
- Tgfb1 (transforming growth factor, beta 1): ISO from ClinVar PMID:10973241
- Kif1a (kinesin family member 1A): ISO from ClinVar PMID:25741868
- Cftr (CF transmembrane conductance regulator): ISO from ClinVar PMID:11186891
- Sh3bp4 (SH3-domain binding protein 4): ISO from ClinVar PMID:25741868
- Kif1b (kinesin family member 1B): ISO from ClinVar PMID:25741868
- Ano5 (anoctamin 5): ISO from ClinVar PMID:22499103
- Hars1 (histidyl-tRNA synthetase 1): ISO from ClinVar PMID:25741868
- Ldb3 (LIM domain binding 3): ISO PMID:17337483
- Syne1 (spectrin repeat containing nuclear envelope protein 1): ISO from ClinVar PMID:25741868

Further genes annotated to more specific terms (18):
- Actn2 (actinin alpha 2)
- Adcy5 (adenylate cyclase 5)
- Asah1 (N-acylsphingosine amidohydrolase 1)
- Cav3 (caveolin 3)
- Dsc2 (desmocollin 2)
- Eng (endoglin)
- Flnc (filamin C)
- Frmd1 (FERM domain containing 1)
- Hnrnpa1 (heterogeneous nuclear ribonucleoprotein A1)
- Lama4 (laminin subunit alpha 4)
- Matr3 (matrin 3)
- Myh6 (myosin heavy chain 6)
- Pip5k1c (phosphatidylinositol-4-phosphate 5-kinase type 1 gamma)
- Ryr1 (ryanodine receptor 1)
- Smpx (small muscle protein, X-linked)
- Sqstm1 (sequestosome 1)
- Tia1 (TIA1 cytotoxic granule-associated RNA binding protein)
- Tnni3 (troponin I3, cardiac type)
